# abnormal septum disassembly

Organism: Schizosaccharomyces pombe
Source: PomBase single-locus phenotype annotations

A cellular process phenotype observed in the vegetative growth phase of the life cycle in which primary cell septum disassembly is abnormal; may result in the formation of chains of attached cells.

Genes whose perturbation gives this phenotype (4):
- prf1 (RNA polymerase II-associated Paf1 complex protein): prf1delta (deletion, microscopy) PMID:32366382
- rgf3 (RhoGEF for Rho1, Rgf3): lad1-1 (amino_acid_mutation, Not assayed or wild type, microscopy) PMID:16291723
- mid2 (septin ring organizing protein): mid2-336-704 (partial_amino_acid_deletion, Overexpression, microscopy) PMID:12668659
- spt5 (DSIF transcription elongation factor complex subunit Spt5): spt5delta-CTR (partial_amino_acid_deletion, Not assayed or wild type, microscopy) PMID:32366382

Further genes annotated to more specific terms (6):
- ace2 (DNA-binding transcription factor Ace2)
- dss1 (proteasome regulatory particle lid subunit Dss1)
- eng1 (cell septum surface endo-1,3-beta-glucanase Eng1)
- sec8 (exocyst complex subunit Exo4)
- spc1 (signal peptidase complex subunit Spc1)
- spl1 (tRNA-Pro)

Identifier: FYPO:0000132
Synonyms: abnormal septum disassembly during vegetative growth
Parent terms: is a abnormal cellular component organization during vegetative growth
Child terms with annotated genes: decreased septum disassembly (4); abolished septum disassembly (2)
